# postsynaptic cytosol (GO:0099524)

Organism: Homo sapiens
Source: miEAA, GO Annotations indirect mature

microRNAs (142):
- hsa-miR-6838-5p
- hsa-miR-8485
- hsa-miR-4320
- hsa-miR-4307
- hsa-miR-4295
- hsa-miR-6788-5p
- hsa-miR-486-3p
- hsa-miR-6871-5p
- hsa-miR-3666
- hsa-miR-625-3p
- hsa-miR-296-5p
- hsa-miR-3679-5p
- hsa-miR-3667-3p
- hsa-miR-421
- hsa-miR-4796-3p
- hsa-miR-4781-5p
- hsa-miR-205-5p
- hsa-miR-6868-3p
- hsa-miR-4465
- hsa-miR-93-5p
- hsa-miR-1185-5p
- hsa-miR-4723-5p
- hsa-miR-6509-5p
- hsa-miR-33a-3p
- hsa-miR-615-3p
- hsa-miR-105-5p
- hsa-miR-4447
- hsa-miR-5090
- hsa-miR-3064-3p
- hsa-miR-6775-5p
- hsa-miR-1275
- hsa-miR-92a-3p
- hsa-miR-519d-3p
- hsa-miR-6796-5p
- hsa-miR-4302
- hsa-miR-5697
- hsa-miR-5187-5p
- hsa-miR-6826-3p
- hsa-miR-497-5p
- hsa-miR-6810-3p
- hsa-miR-4733-5p
- hsa-miR-519b-3p
- hsa-miR-625-5p
- hsa-miR-324-5p
- hsa-miR-3125
- hsa-miR-30c-2-3p
- hsa-miR-4436b-5p
- hsa-miR-3609
- hsa-let-7b-5p
- hsa-miR-6801-3p
- hsa-miR-744-5p
- hsa-miR-130b-3p
- hsa-miR-874-3p
- hsa-miR-106a-5p
- hsa-miR-587
- hsa-miR-3692-3p
- hsa-miR-1255b-5p
- hsa-miR-607
- hsa-miR-15b-5p
- hsa-miR-4665-5p
- hsa-miR-199b-5p
- hsa-miR-7111-5p
- hsa-miR-1297
- hsa-miR-4524a-5p
- hsa-miR-6074
- hsa-miR-5590-3p
- hsa-miR-331-3p
- hsa-miR-16-5p
- hsa-miR-6859-5p
- hsa-miR-130b-5p
- hsa-miR-8085
- hsa-miR-646
- hsa-miR-33a-5p
- hsa-miR-491-5p
- hsa-miR-365b-3p
- hsa-miR-17-5p
- hsa-miR-6731-5p
- hsa-miR-6721-5p
- hsa-miR-30c-1-3p
- hsa-miR-140-5p
- hsa-miR-6509-3p
- hsa-miR-338-5p
- hsa-miR-526b-3p
- hsa-miR-301b-3p
- hsa-miR-1914-5p
- hsa-miR-7853-5p
- hsa-miR-4524b-5p
- hsa-miR-301a-3p
- hsa-miR-106b-5p
- hsa-miR-519a-3p
- hsa-miR-3605-5p
- hsa-miR-142-5p
- hsa-miR-25-3p
- hsa-miR-15a-5p
- hsa-miR-6878-5p
- hsa-miR-484
- hsa-miR-199a-5p
- hsa-miR-4272
- hsa-miR-324-3p
- hsa-miR-802
- hsa-miR-10a-5p
- hsa-miR-320a-3p
- hsa-miR-365a-3p
- hsa-miR-32-3p
- hsa-miR-3151-5p
- hsa-miR-3671
- hsa-miR-200b-3p
- hsa-miR-5698
- hsa-miR-6501-3p
- hsa-miR-26b-5p
- hsa-miR-6742-5p
- hsa-miR-149-5p
- hsa-miR-4472
- hsa-miR-5089-3p
- hsa-miR-503-5p
- hsa-miR-448
- hsa-miR-519c-3p
- hsa-miR-5010-5p
- hsa-miR-340-5p
- hsa-miR-877-5p
- hsa-miR-3916
- hsa-miR-151a-5p
- hsa-miR-200c-3p
- hsa-miR-106a-3p
- hsa-miR-130a-3p
- hsa-miR-6870-5p
- hsa-miR-6870-3p
- hsa-miR-6734-3p
- hsa-miR-424-5p
- hsa-miR-2392
- hsa-miR-20a-5p
- hsa-miR-454-3p
- hsa-miR-26a-5p
- hsa-miR-580-3p
- hsa-miR-20b-5p
- hsa-miR-873-5p
- hsa-miR-195-5p
- hsa-miR-4700-5p
- hsa-miR-574-3p
- hsa-miR-1255a
- hsa-miR-548ah-5p
- hsa-miR-4525
